GO term: negative regulation of protein ubiquitination
Species: Gallus gallus
Database: Gene Ontology annotations
Description: Any process that stops, prevents, or reduces the frequency, rate or extent of the addition of ubiquitin groups to a protein.
Identifier: GO:0031397
Synonyms: down regulation of protein ubiquitination; down-regulation of protein ubiquitination; downregulation of protein ubiquitination
Parent terms: is a regulation of protein ubiquitination; is a negative regulation of protein modification by small protein conjugation or removal
Regulates: negatively regulates protein ubiquitination
Child terms with annotated genes: negative regulation of ubiquitin-protein transferase activity (1); negative regulation of protein polyubiquitination (1)
Aspect: biological process
Evidence codes: IBA biological aspect of ancestor; IEA electronic annotation; IMP mutant phenotype; ISS sequence or structural similarity

Genes annotated directly (7):
- NXN (nucleoredoxin): involved in, IBA; IEA
- SVBP (small vasohibin binding protein): involved in, IBA
- KLHL40 (kelch like family member 40): involved in, IBA
- HSF2 (heat shock transcription factor 2): involved in, IMP PMID:21813737
- CHP1 (calcineurin like EF-hand protein 1): involved in, ISS
- N4BP1 (NEDD4 binding protein 1): involved in, IBA; IEA; ISS
- BAG5 (BAG cochaperone 5): involved in, IBA; IEA

Genes annotated directly: involved in, IEA (23):
- A0A8V0XYT9
- BAG2 (BAG cochaperone 2)
- CAV1 (caveolin 1)
- CEP78 (centrosomal protein 78)
- DNAJA1 (DnaJ heat shock protein family (Hsp40) member A1)
- GN3L (G protein nucleolar 3 like)
- HDAC8 (histone deacetylase 8)
- IVNS1ABP (influenza virus NS1A binding protein)
- MINAR1 (membrane integral NOTCH2 associated receptor 1)
- OGT (O-linked N-acetylglucosamine (GlcNAc) transferase)
- PARK7 (Parkinsonism associated deglycase)
- PINX1 (PIN2 (TERF1) interacting telomerase inhibitor 1)
- PRKCE (protein kinase C epsilon)
- PRMT3 (protein arginine methyltransferase 3)
- SENP2 (SUMO specific peptidase 2)
- SH3RF2 (SH3 domain containing ring finger 2)
- SPOPL (speckle type BTB/POZ protein like)
- SPRY2 (sprouty RTK signaling antagonist 2)
- SQSTM1 (sequestosome 1)
- TNFAIP3 (TNF alpha induced protein 3)
- UFL1 (UFM1 specific ligase 1)
- USP4 (ubiquitin specific peptidase 4)
- WNK1 (WNK lysine deficient protein kinase 1)

Further genes annotated to more specific terms (2):
- CEP63 (centrosomal protein 63)
- MAD2L2 (mitotic arrest deficient 2 like 2)
